THRB (thyroid hormone receptor beta)
Homo sapiens, ChEA3 tissue library, endocrine glands

Content: genes co-expressed with the factor in samples of this tissue

Co-expressed genes (300):
CHST5, C3orf70, ARHGEF26, LYPD4, RPSAP48, RP11-113I24.1, EFNA5, SLC60A2P1, GPR85, PHACTR1, GPM6B, BPNT1, AC000367.1, CLDN11, AC006509.7, FGF23, RP11-43P5.1, SANBR, BMPR1B, PLEKHA3, GMFB, PDGFA, YWHAQP5, PRRG3, FLT3LG,
BTBD7P1, AL353898.1, AC111200.2, GRM3, UBTFL11, EEF1A1P31, PLD5, HMGN1P14, CELF4, DDX4, LPAR4, TTC39C, DIS3L, SLC25A48, RP11-324H7.1, NCALD, HEPACAM, RNF122, C14orf39, RP11-462B18.1, RP11-680E19.1, CYP2C19, RP3-499B10.3, KLRK1, SCYL3,
RPS6KA6, MAST4, MARCHF6, CNKSR2, LILRA5, RASGEF1B, SCIN, MOGAT3, SRGAP1, RP11-473P24.2, SINHCAFP3, EYA1, CALM2P2, STK31, PCDHGA10, PPM1K, GJD2, BACH2, GTF2IP13, CICP27, TNFSF13B, ESRRB, APOOL, MIXL1, NOG,
KCNJ15, BTN3A2, DPPA3, MYADML, ZNF347, RBFOX3, RNF168, ZNF302, ANKS1B, HNF4A, MSR1, MYOG, CARMIL1, FZD7, ST8SIA1, ATAD3C, BUB1, C10orf67, CACNA1A, B3GAT2, TCL1B, TPM4P1, SLC2A4, KAT7, RP11-484L7.1,
RP11-257K9.8, SPATA4, GFOD1, H2AC1, RPGRIP1, AC008686.1, SALL4, UBE2N, AXL, CCR6, KLLN, MYO15A, ZNF688, PRAME, RP13-93L13.2, RAD52, HS3ST1, MORC2, SLITRK2, KNL1, AC073055.2, LUZP4, RP11-290O12.1, DPP6, SEPTIN12,
HIF3A, PLAG1, EMX2, ARID5B, RP11-38O23.4, SCGB2A2, USP8, CTD-2542C24.2, RP1-34L19.1, ZC2HC1C, GPM6A, MLLT3, ANKRD1, OTC, WIPF3, MAEL, SLITRK4, SLC36A2, ZNG1E, CRX, KCNJ2, DNMT3A, NKX3-1, SPIB, UBTFL9,
RP11-111M22.2, PPM1N, FBXO43, LCMT2, CPEB1, RPSAP44, CELF5, ADAMTS4, HS3ST3B1, VRK3, CHMP4B, CFAP251, HAUS1, ME2, ARID3A, RP11-29O13.1, GDPGP1, RP11-93O17.2, GFAP, IL40, CCNB3P1, NEUROD2, LMOD3, RAB12, DAW1,
MTA2, USP9YP3, ARHGAP42P5, NTNG1, MAFF, ZNF26, BCL11A, ATP5F1EP2, PDCD4, BUB1B, LRRC4C, SCN11A, HTATSF1P1, RPL23AP15, SSR1, DNAH3, DCD, DNAJC21, TEX11, STRN3, KCNJ3, PRRT2, TMEM68, RPL12P13, IL10,
BUB3P1, MTHFD2P1, DNAI7, CTC-539A10.7, CEP76, RP11-694O4.1, TAF8, PKP2, FANCD2, MCUR1, SOHLH2, SUSD5, SLC3A1, TERB1, RP11-34P1.1, RP11-624J6.2, FAM76A, FOXP1, BCDIN3D, RP11-628J14.1, DPPA4, LRRC69, USP27X, SLC27A5, SPATA22,
SIX3, PAX5, NANOG, TAT, NMD3, RPS24P13, RP11-312J18.5, RPGRIP1L, RPS4XP9, AC005086.2, LRRC37A, PRCP, SYT14, CACNG2, PTAFR, ZNF726, CYLC2, SCRG1, RP13-492C18.2, CCP110, PRXL2C, MGAT4EP, MORN3, SCLY, WNT3,
SUN3, FHP1, RP11-123M21.2, RP11-138H8.4, RPS3AP1, AC098831.4, RP11-366M4.17, FBXO47, RP13-580B18.2, RPS24P17, DNAJC5G, RPL12P34, RP11-1072N2.2, RBM20, GABARAPL3, PRKN, SLC8A3, SPO11, HMGA1P3, DDX50P2, NOX4, OR3A1, RP11-82H13.2, LAMB4, HNRNPA3P12,
ENSAP1, RP3-514P16.1, GPLD1, SYNGR4, C12orf60, OR8B7P, RP11-560B16.5, OR13C3, GARIN1B, OR8B6P, PAX3, PCDHB17P, MTMR8, HERC2P7, CXorf58, GNMT, DRGX, RP5-1107A17.2, RP11-349N19.2, ACTG1P19, RP11-467L19.8, GLB1L, HORMAD2, MITD1, AL360294.1
